# REACTIVE BLUE-2

Organism: Homo sapiens
Source: DGIdb

Targets (4):
- P2RY11 (purinergic receptor P2Y11): inhibitor; GuideToPharmacology
- P2RY13 (purinergic receptor P2Y13): inhibitor; GuideToPharmacology
- P2RY2 (purinergic receptor P2Y2): inhibitor; GuideToPharmacology
- P2RY6 (pyrimidinergic receptor P2Y6): inhibitor; GuideToPharmacology
